microRNA set: neuron migration (GO:0001764)
Species: Rattus norvegicus
Database: miEAA, GO Annotations indirect mature

microRNAs (13):
- rno-miR-1-3p
- rno-miR-124-3p
- rno-miR-133a-5p
- rno-miR-139-5p
- rno-miR-141-3p
- rno-miR-200a-3p
- rno-miR-203a-3p
- rno-miR-290
- rno-miR-29b-3p
- rno-miR-31a-5p
- rno-miR-34a-3p
- rno-miR-34a-5p
- rno-miR-350
